GO term: L-histidine transmembrane import into vacuole
Species: Saccharomyces cerevisiae S288C
Database: Gene Ontology annotations
Description: The directed movement of L-histidine into the vacuole across the vacuolar membrane.
Identifier: GO:0090513
Parent terms: is a basic amino acid transmembrane import into vacuole; is a L-histidine transmembrane transport; is a L-histidine transport
Aspect: biological process
Evidence codes: IMP mutant phenotype

Genes annotated directly (2):
- RTC2 (cationic amino acid transporter): involved in, IMP PMID:26928127
- AVT1 (Avt1p): involved in, IMP PMID:31636363
